microRNA set: C17orf51
Species: Homo sapiens
Database: miEAA, NPInter mature

microRNAs (15):
hsa-miR-615-3p hsa-miR-488-3p hsa-miR-6835-3p hsa-miR-200b-5p hsa-miR-6088 hsa-miR-346 hsa-miR-877-3p hsa-miR-141-3p hsa-miR-142-3p hsa-miR-200a-5p hsa-miR-4644 hsa-miR-4770 hsa-miR-200c-3p hsa-miR-491-3p hsa-miR-143-3p
